Organism: Mus musculus
Source: miEAA, GO Annotations indirect mature

microRNAs (6):
mmu-miR-144-3p, mmu-miR-181a-5p, mmu-miR-26a-5p, mmu-miR-297a-5p, mmu-miR-425-5p, mmu-miR-451a

microRNA set: serine/threonine protein kinase complex (GO:1902554)
